Organism: Mus musculus
Source: miEAA, miRWalk GO mature

microRNAs (3):
mmu-miR-181a-5p mmu-miR-297a-5p mmu-miR-324-3p

microRNA set: GO0003094 glomerular filtration
